Organism: Homo sapiens
Source: KEA3, ARCHS4.coexp library
Content: genes co-expressed with the kinase across public RNA-seq samples

Co-expressed genes (300):
FUT9, CACNA2D1, PPP2R2B, QKI, NTM, SMARCC2, FAT3, ERBIN, GABRA4, CACNA1E, TMOD2, TRIM67, NYAP1, ARHGEF12, MYT1L, PLCB1, PDE4DIP, NBEA, KIF5A, ATRNL1, LIFR, IGSF11, ARHGAP35, MFAP3L, SCD5,
CTNND2, SPTBN1, SLC8A3, LMTK3, RANBP3L, ABAT, SIPA1L1, KCNA2, PKIA, MTURN, AGAP1, KIF2A, ADAM23, HIVEP2, ARPP21, TAOK1, SEMA6A, PPM1L, KMT2A, KIF1B, PAK3, DGKB, SGIP1, NDFIP1, NUCLEOLIN,
LRRC7, SECISBP2L, CLCN4, KIAA1549L, EIF4G3, SORT1, KIF3C, WASF3, KIDINS220, AUTS2, HERC1, GRM5, SFPQ, KCNN3, CLIP3, CDH2, SLC1A3, NLK, ANK2, KIF5C, PPFIA2, CHL1, P2RY1, AQP4, YWHAG,
CSPG5, PIP4K2B, CACNG7, MGAT3, GNB1, CLCN3, TUB, ADGRV1, NAPB, KBTBD11, MAP1A, TUBB2B, TRIB2, GRIK5, WNK1, DENND11, SMARCA2, GAP43, ABI2, ST8SIA3, SCRN1, ELAVL3, UBE2H, PTPN11, GPM6B,
SPTAN1, BASP1, APC, SYNE1, DTNA, ADD2, ADGRB3, RAB6B, ADCYAP1R1, TMEFF1, BLTP1, PPP1R16B, SPARCL1, HECTD4, KIF1A, NDRG4, NTRK2, CNTN1, CALM3, ATP9A, ITSN1, ADCY2, ZIC1, ADAM22, HNRNPA3P6,
SNAP91, ARHGAP21, UNC13A, GNAL, SLC25A18, ERC2, SV2A, MYCBP2, OPA1, SPAG9, CDK5R1, PEG10, WDFY3, SLC1A2, NRCAM, MYEF2, MAPT, CDK14, FRMD3, NMNAT2, ATP1B2, RAPGEF4, RUFY3, DLG2, CERS1,
DYNC1LI2, PCLO, AHCYL1, UBR3, HIPK2, DNM3, PAFAH1B1, MAP2, EPS15, KIF21B, ATP8A1, AFDN, IL17RD, PTPRS, DOK6, CDH20, LRP4, ETNPPL, DENND5B, AKAP6, ADD1, GUCY1A2, CAMSAP2, DGKI, SLCO1C1,
NTRK3, CADM4, GRIN2A, MEGF10, FRMPD4, CASK, SLC39A12, CSRNP3, GNG2, MAPK10, HERC2, CD226, PLCL1, PPP3R1, NLGN4X, RYR3, RYR2, PREPL, KALRN, PCDHGB6, NCOA1, DLG4, DCLK1, CCDC88A, DCHS2,
DNAJC6, DPYSL3, MACF1, PRKCB, DST, SHC3, NEO1, RBFOX1, VANGL2, DYNC1H1, TNKS, NFASC, GRIA1, IDS, GSK3B, SLC8A1, LONRF2, KIF21A, AKT3, DOCK3, GABBR1, LRRN1, G3BP2, SCN8A, KCNJ10,
PGM2L1, PREX2, ELMOD1, PTPRA, CTNNA2, PTPRD, NRXN1, GPRC5B, SEPTIN3, RAP2A, PXDNL, GABRA2, B3GAT1, ADCY1, APP, SEPTIN5, ATP13A4, TTC3, DIRAS1, CLIP2, FAM171A1, PJA2, RGS6, LSAMP, TMEM178B,
MYO5A, ADD3, RAB3C, NPAS3, SCN2A, ARNT2, NCAM1, MAGI2, CNR1, FMN2, FYN, TMEM132B, TRIM2, HPCAL4, JPH4, DCLK2, NSG2, RGS7BP, APBA1, AKAP11, GNAO1, ARHGAP32, ADGRL3, MAP4K4, PCDH10,
PTN, PLXNA4, PNMA2, SYT11, SESN3, FMNL2, CADM2, PSD2, STOX2, GABRG1, OPCML, LRP1B, ACSL6, GRIN2B, PMP2, ARHGEF9, CLASP1, SNN, ATP1A2, CLASP2, FAM168A, PSD3, FNBP1L, PSIP1, ANOS1

Kinase: TNIK (TRAF2 and NCK interacting kinase)
